RGL1 (Homo sapiens): relations recorded in curated interaction databases

RGL1 interacts with ALG3 (HPRD) [PMID 10545207]; APP (BioGRID) [PMID 21832049]; ATL2 (BioGRID) [PMID 33961781]; ATL3 (BioGRID) [PMID 33961781]; BMI1 (IntAct) [PMID 34316702]; FBXL13 (BioGRID) [PMID 29348145]; HNF4A (BIND) [PMID 14988562]; HRAS (IntAct/DIP/BioGRID/HPRD) [PMID 10545207, 20936779, 24441586, 33961781]; LENG8 (BioGRID) [PMID 33961781]; NRAS (BioGRID) [PMID 33961781]; RAP1A (BioGRID) [PMID 33961781]; RAP1B (BioGRID) [PMID 33961781]; RAP2A (IntAct/BioGRID) [PMID 32296183, 33961781]; RIT1 (IntAct) [PMID 10545207]; RIT2 (HPRD) [PMID 10545207]; RRAS2 (BioGRID) [PMID 33961781]; TULP3 (BioGRID) [PMID 33961781]; VIRMA (BioGRID) [PMID 29507755].